Organism: Homo sapiens
Source: MSigDB 2026.2.Hs, GO molecular function

Members (16):
- GABRB3 (gamma-aminobutyric acid type A receptor subunit beta3)
- GABRA3 (gamma-aminobutyric acid type A receptor subunit alpha3)
- GABRR1 (gamma-aminobutyric acid type A receptor subunit rho1)
- GABRB2 (gamma-aminobutyric acid type A receptor subunit beta2)
- GABRA1 (gamma-aminobutyric acid type A receptor subunit alpha1)
- GABRG2 (gamma-aminobutyric acid type A receptor subunit gamma2)
- GABRP (gamma-aminobutyric acid type A receptor subunit pi)
- GABRR2 (gamma-aminobutyric acid type A receptor subunit rho2)
- GABRD (gamma-aminobutyric acid type A receptor subunit delta)
- GABRR3 (gamma-aminobutyric acid type A receptor subunit rho3)
- GABRE (gamma-aminobutyric acid type A receptor subunit epsilon)
- GABRB1 (gamma-aminobutyric acid type A receptor subunit beta1)
- GABRG3 (gamma-aminobutyric acid type A receptor subunit gamma3)
- GABRQ (gamma-aminobutyric acid type A receptor subunit theta)
- GABRA5 (gamma-aminobutyric acid type A receptor subunit alpha5)
- GABRA2 (gamma-aminobutyric acid type A receptor subunit alpha2)

Set: GOMF_GABA_GATED_CHLORIDE_ION_CHANNEL_ACTIVITY
GABA-gated chloride ion channel activity
Exact source: GO:0022851
